GO term: lysozyme activity
Species: Drosophila melanogaster
Database: Gene Ontology annotations
Description: Catalysis of the hydrolysis of the beta-(1->4) linkages between N-acetylmuramic acid and N-acetyl-D-glucosamine residues in a peptidoglycan.
Identifier: GO:0003796
Synonyms: 1,4-N-acetylmuramidase activity; mucopeptide glucohydrolase activity; mucopeptide N-acetylmuramoylhydrolase activity; muramidase activity; N,O-diacetylmuramidase activity
Parent terms: is a hydrolase activity, hydrolyzing O-glycosyl compounds; is a peptidoglycan muralytic activity
Aspect: molecular function
Evidence codes: IBA biological aspect of ancestor; IDA direct assay; IEA electronic annotation; ISS sequence or structural similarity

Genes annotated directly (7):
- LysS (Lysozyme S): enables, IEA; ISS; IBA; ISS PMID:8159165
- LysP (Lysozyme P): enables, IEA; ISS; IBA; ISS PMID:1588905; 1 more
- LysX (Lysozyme X): enables, IEA; ISS; IBA; ISS PMID:8159165
- CG6435 (uncharacterized protein): enables, IEA; IBA
- CG14823 (uncharacterized protein): enables, IEA; IBA
- LysD (Lysozyme D): enables, IDA PMID:9692234; IEA; IBA
- LysB (Lysozyme B): enables, IEA; ISS; IBA; ISS PMID:8159165

Genes annotated directly: enables, IEA; ISS; IBA (10):
CG6429, CG7798, LysE, CG16756, CG16799, CG6426, CG30062, CG11159, CG8492, CG6421
